Gene list: hsa-miR-378e
Species: Homo sapiens
Database: Harmonizome dataset TargetScan Predicted Conserved microRNA Targets
Link: http://www.targetscan.org/cgi-bin/targetscan/vert_70/targetscan.cgi?mirg=hsa-miR-378e
Set type: microRNA
Association: target gene-microRNA associations predicted using conserved miRNA seed sequences
Measurement: association by computational motif search

Genes (190):
TSPAN17, PDIA4, METTL4, CSTPP1, TOB2, NHSL3, PLEKHG2, CEP44, KPNA6, RRP1B, CHIT1, TENT4B, KCNIP2, CBL, SSH2, SBDS, SULF1, ANGPT4, GOLT1A, EIF4G3, MAPK1, SOX7, DCX, BMP2, SLC39A9,
SPEG, GSDMC, DACT1, HSPA12A, NPAS4, IQSEC2, CD226, CACNA2D4, NEUROD1, MED19, IPO9, OTUB2, MAPK1IP1L, PLAGL2, RBMS1, KCND1, FOXG1, SFT2D3, ARRDC2, LBX2, CDC40, QSER1, ZNF71, XPNPEP3, CD3G,
TBL1XR1, SRSF10, ZNF652, MAFG, PAPOLA, PAX8, PDIK1L, TLK2, LENG9, ZDHHC9, DLAT, SPEM2, HDAC4, ADD2, TOLLIP, SH3TC2, RIT1, DYRK1A, FKBP5, SLC38A1, ATG12, PSMA5, GRSF1, CRLF3, PAPOLG,
PHC3, TMCO1, VAT1L, MED12L, PAPPA, SPOPL, MRTFB, PRELID2, PARVA, RALGAPB, SOX6, TRAF3, SAR1A, ZNF805, NFRKB, RASGRF1, SLC2A1, SEC63, H3-3B, UBE2W, PDE1B, MREG, RORA, COQ10B, EFNA5,
ZNF182, GPM6B, PSD3, SLC30A8, CAMKK2, DDX3X, WDR37, DCAF12, ENAH, XPO5, TRIL, KSR1, FZD5, SYT12, RNF144B, SUFU, CBX5, RBMS3, SHANK3, SRSF3, NFX1, SEMA4D, FRMPD4, IGDCC3, GLS,
MPHOSPH8, FBXL20, VAT1, PRR29, NSFL1C, DUSP8, REST, MNT, KLHL5, HAPSTR1, CUEDC1, TMEM129, SCN5A, CREBRF, ZNF507, SLC26A9, WNT10A, RIMS4, C6orf89, JADE2, NODAL, KLF15, IGF1, ABR, TBX6,
LSM8, CSRNP3, BMP8B, FAM234B, RBM14, ANKRD52, PURB, C1orf21, KMT5A, GRB2, PAG1, IGF1R, CALN1, BCL2L2, FBXO33, ALPK3, NXPE3, EPG5, CSNK1G1, BRD3, MEF2D, MOCS1, RNF41, NUFIP2, GNAT1,
OTUD7B, PIK3R3, VANGL1, TANC2, RANBP10, AAK1, MTF1, SARM1, TFCP2L1, LPP, ELFN2, DBT, LDLRAD2, SPIN3, GIPC3
